Organism: Homo sapiens
Source: Harmonizome dataset GWASdb SNP-Disease Associations
Set type: disease
Association: gene-disease associations by manual GWAS curation
Measurement: genetic association by data aggregation from genome-wide association and other genetic association studies

Genes (346):
IL23R, NOD2, CARD9, IL33R, CARINH, MST1, CCHCR1, ATG16L1, TNFSF15, FCGR2A, PUS10, INAVA, IL18RAP, ZMIZ1, PTPN2, ZGPAT, UBE2L3, SLC9A4, ZNF300, STAT3, IL18R1, SMAD3, GPR65, GPR35, SNX20,
DENND1B, TTL, THADA, APEH, NKX2-3, PARK7, ERAP2, CDKAL1, SLC9A2, SBNO2, OTUD3, IL27, LACC1, BSN, LSP1, IL1R1, DAP, RTEL1, BACH2, IL2RA, CDC37, RET, CCNY, BTNL2, IL36R,
NR5A2, SEMA6A, GNA12, CSGALNACT2, KSR1, SP140, PLCL1, RASGEF1A, IFNGR2, RORC, TUBD1, ADCY3, GFRA1, TSPAN14, FUT2, FEN1, FLJ31356, AMT, GPR183, HORMAD2, NDFIP1, LOC285626, TRAF3IP2-AS1, SCAMP3, BLTP1,
INTS11, CD6, ZNF831, IL10, CEP43, TYK2, MAML2, GSDMB, BANK1, ATG16L2, ANKRD55, NFKB1, PNKD, RNASET2, TMEM258, CLN3, STAT4, KIR2DS4, CACNA2D1, GCKR, MAP3K8, RIT1, DOCK4, CRTC3, PPP5C,
RSPO3, TM9SF4, TNFSF8, C10orf55, LPXN, KIF21B, DNMT3A, PRKCB, DNMT3B, ITLN1, ATXN2L, PTGIR, HNF1A, TAP1, JAZF1, CPEB4, SLC22A23, PER3, ZNF365, ELF1, IPMK, HDAC7, TEX9, SFMBT1, DUSP16,
MLN, NKD1, SLAIN2, RGS14, LOC100506403, NRG1, DSCAM, ZFP90, TCF4, CAVIN1, SKAP2, CYLD, DAG1, IL7R, IL17REL, JAK2, NPAS3, TCTA, NRAD1, ABHD1, C1orf141, OSBPL3, SLC22A4, HLA-DQB1, NOTCH1,
LYRM4, RHOA, FCHSD2, NICN1, IL26, BCAS3, CD244, PSORS1C3, ADAD1, GRK5, TSBP1, USP4, PAK6, SLC35D1, HDAC9, TACC2, LOC285484, CIITA, NELL1, ITGA9, BSN-DT, HLA-DOB, DNAI4, GNG4, CDC42SE2,
WDR27, CAMK2G, LDLRAD3, IL3, MYH16, ABLIM1, CARD8, SATB2, RAPGEF5, TAB1, TMEM47, MIER1, RAPGEF6, IQCB1, ACSL6, ZDHHC23, LAMB1, ZBTB16, F11, CAPZB, CCDC169, GPSM3, LOC728637, RUNX3, HCN1,
CIBAR2, ANKRD44, ZNF664-RFLNA, TCERG1L, TRAIP, CCDC38, FOS, CAMKV, ANTXRL, RALGDS, IP6K1, AKAP13, CAPN5, NCF4, SUGT1P3, PRIM2, FNIP1, ZFPM2, TTC6, CACNA1C, NEDD4L, ADARB2, BATF, IL1R2, BRD2,
MCC, PLCG2, MUC21, GJA8, MST1R, UGT1A1, PRPF18, RADIL, MED20, FREM2, MON1A, ZNF532, COL11A2, PEBP4, FDPS, ESRRG, ROR1, RHOU, NOTCH4, CNTN4, ASH1L, SORCS3, DZIP1, EPHB2, GRM8,
SLC39A11, COL23A1, TET2, CHSY3, KAZN, SPON1, SORCS2, TNXB, SEMA3F, ATRNL1, CCDC91, SCN3A, HLA-DPB2, CLSTN2, DNAJC13, VAMP3, MACROD2, ST6GALNAC3, RNF5, FBXL13, AGPAT1, HPSE2, TBC1D9, MPP2, SORCS1,
AUTS2, BCL9, POU5F1, LDLRAD4, MGAT5B, WWOX, TBC1D1, TCF19, AGER, TAGAP, ANKS1A, GPC6, KAT6B, MB21D2, TAP2, ARHGAP19, CLUL1, GNG2, VSTM4, CHD9, RAB6B, SLCO1B3, ZNF311, NAALADL2, TEX41,
CSMD1, CD36, BRINP3, SULF2, MTMR3, QPCT, CFB, GDPD4, CCDC85A, HLA-DRA, CSF2RB, FHIT, MARCHF11, SRPK1, DPYSL2, COL19A1, SLC14A2, HLA-DQA2, MIPEP, FERMT1, PDE8A, TEK, HLA-C, PLPPR5, SPOCK1,
NOS2, NPSR1, DNAH11, COL25A1, CNTNAP5, GRM5, SCUBE3, ITGB6, MINDY3, AGBL4, GRIN3A, RAB12, PPP2R2B, HLA-DQB2, MYO5B, WDR46, IMMP2L, SIDT1, SLC1A2, DIP2B, SGCZ

Gene list: intestinal disease
A gastrointestinal system disease that is located_in the intestine. (Human Disease Ontology, DOID_5295)
Link: http://jjwanglab.org/gwasdb/gwasdb2/gwasdb2/go_trait/DOID:5295
